# abnormal adult locomotory behavior

Organism: Drosophila melanogaster
Source: FlyBase phenotype annotations (phenotypic class, or the anatomical structure affected)
Aspect: phenotypic class

Any abnormality in adult locomotory behavior (GO:0008344), which is defined as 'Locomotory behavior in a fully developed and mature organism.'.

Genes whose perturbation gives this phenotype (18):
- Ccdc114 (Coiled-coil domain containing protein 114): Ccdc114<CR> PMID:35922464
- Cep89 (Centrosomal protein 89kDa): Cep89<26-6> (recessive) PMID:36669498
- CG11791 (uncharacterized protein): CG11791<3356a> (conditional) PMID:39966324
- CG2017 (uncharacterized protein): Gtpbp2<0758-G4> PMID:38118446; Gtpbp2<0269-G4> PMID:38118446
- CG33143 (uncharacterized protein): Idit<B6> (recessive) PMID:37722048
- CG42699 (uncharacterized protein): Cep162<1> PMID:38442096
- Dek (Dek): Dek<309-s2> (conditional) PMID:39966324
- e (ebony): e<1> (conditional) PMID:39966324
- Hel89B (Helicase 89B): Hel89B<2561> (conditional) PMID:39966324
- Keap1 (Keap1): Keap1<EY02632> PMID:36781022
- mbt (mushroom bodies tiny): mbt<P1> (progressive) PMID:34125184
- mGluR (metabotropic Glutamate Receptor): mGluR<112b> PMID:39943697
- Obp56h (Odorant-binding protein 56h): Obp56h<DsRed> PMID:36454098
- Orco (Odorant receptor co-receptor): Orco<2> (conditional) PMID:39966324; Orco<1> (conditional) PMID:39966324
- PheRS-m (Phenylalanyl-tRNA synthetase, mitochondrial): PheRS-m<D127Y> (progressive, recessive) PMID:36205831; PheRS-m<C19X> (dominant, female, progressive) PMID:36205831
- Tbh (Tyramine beta hydroxylase): Tbh<nM18> (conditional) PMID:39966324
- tin (tinman): tin<mDPE-F3> PMID:38958007; tin<mDPE-M6> PMID:38958007
- twy (twitchy): twy<57-2> (recessive) PMID:36669498

Further genes annotated to more specific terms (68):
- Aprt (Adenine phosphoribosyltransferase)
- Atg8a (Autophagy-related 8a)
- Atpalpha (Na pump alpha subunit)
- aux (auxilin)
- Bcat (Branched chain amino acid transaminase)
- BckdhA (Branched chain keto acid dehydrogenase E1 subunit alpha)
- cert (ceramide transfer protein)
- CG11109 (uncharacterized protein)
- CG1113 (uncharacterized protein)
- CG14435 (uncharacterized protein)
- CG18135 (uncharacterized protein)
- CG2076 (uncharacterized protein)
- CG31743 (uncharacterized protein)
- CG3740 (uncharacterized protein)
- CG42795 (uncharacterized protein)
- CG46280 (uncharacterized protein)
- CG6040 (uncharacterized protein)
- CG7156 (uncharacterized protein)
- CG8176 (uncharacterized protein)
- Chchd2 (Coiled-coil-helix-coiled-coil-helix domain containing 2)
- Cisd2 (CDGSH iron sulfur domain 2)
- cmb (combover)
- Creld (Cysteine rich with EGF like domains)
- Crtc (CREB-regulated transcription coactivator)
- Csgalnact (Chondroitin sulfate N-acetylgalactosaminyltransferase)
- Dbct (Dihydrolipoamide branched chain transacylase E2)
- fh (frataxin)
- FoxP (Forkhead box P)
- Gba1b (Glucocerebrosidase 1b)
- grunt
- H (Hairless)
- Ih (I[[h]] channel)
- insc (inscuteable)
- mAcon1 (Mitochondrial aconitase 1)
- mir-137 (mir-137 stem loop)
- mt:CoI (mitochondrial Cytochrome c oxidase subunit I)
- Nab2 (Nuclear polyadenosine RNA-binding 2)
- Nazo (nazo)
- Nsun2 (NOP2-Sun domain family, member 2)
- ntc (nutcracker)
- park (parkin)
- Pink1 (PTEN-induced putative kinase 1)
- puc (puckered)
- pygo (pygopus)
- Rab39 (Rab39)
- Sh (Shaker)
- sl (small wing)
- sloth1 (sloth 1)
- sloth2 (sloth 2)
- sn (singed)
- sni (sniffer)
- snRNA:U1:82Eb (small nuclear RNA U1 at 82Eb)
- snRNA:U1:95Cb (small nuclear RNA U1 at 95C b)
- stld (stalled)
- sxc (super sex combs)
- Syn (Synapsin)
- Synj (Synaptojanin)
- Tango2 (Transport and Golgi organization 2)
- tau (tau)
- TBPH (TAR DNA-binding protein-43 homolog)
- TpnC4 (Troponin C isoform 4)
- TpnC41C (Troponin C at 41C)
- Tre1 (Trapped in endoderm 1)
- trsn (translin)
- tty (tweety)
- Uhg4 (U snoRNA host gene 4)
- vex (vexed)
- wupA (wings up A)

Identifier: FBcv:0007529
Parent terms: is a abnormal locomotor behavior
Child terms with annotated genes: abnormal jump response (9); abnormal adult walking behavior (6); increased rate of adult locomotory behavior (1); decreased rate of adult locomotory behavior (61)
